Organism: Homo sapiens
Source: Gene Ontology annotations
Aspect: cellular component
Evidence codes: IBA biological aspect of ancestor; IDA direct assay; IEA electronic annotation

Genes annotated directly (5):
- EPOP: colocalizes with, IEA
- ELOB: part of, IDA PMID:7660122; IEA; IBA
- ELOA: part of, IDA PMID:7660122; IEA
- ELOC: part of, IDA PMID:7660122; IBA; IEA
- ELOA2: part of, IEA

GO term: elongin complex
A transcription elongation factor complex that suppresses RNA polymerase II pausing, and may act by promoting proper alignment of the 3'-end of nascent transcripts with the polymerase catalytic site. Consists of a transcriptionally active Elongin A subunit (about 100 kDa) and two smaller Elongin B (about 18 kDa) and Elongin C (about 15 kDa) subunits.
Identifier: GO:0070449
Synonyms: elongin (SIII) complex; transcription elongation factor SIII complex; transcription factor B (SIII) complex
Parent terms: is a transcription elongation factor complex
